Gene list: trophoblast
Species: Homo sapiens
Database: Harmonizome dataset TISSUES Curated Tissue Protein Expression Evidence Scores
Description: A thin layer of ectoderm that forms the wall of many mammalian blastulas and functions in the nutrition and implantation of the embryo. (BRENDA Tissue and Enzyme Source Ontology, BTO_0001079)
Set type: tissue
Association: protein-tissue associations by integrating evidence from manual literature curation
Measurement: association by literature curation

Genes (36):
- HIF1A (hypoxia inducible factor 1 subunit alpha)
- RADX (RPA1 related single stranded DNA binding protein, X-linked)
- HAUS4 (HAUS augmin like complex subunit 4)
- CLPTM1 (CLPTM1 regulator of GABA type A receptor forward trafficking)
- SLC35E2A (solute carrier family 35 member E2A (pseudogene))
- CTU2 (cytosolic thiouridylase subunit 2)
- GMEB1 (glucocorticoid modulatory element binding protein 1)
- MCM8 (minichromosome maintenance 8 homologous recombination repair factor)
- SHC1 (SHC adaptor protein 1)
- FOCAD (focadhesin)
- SIGMAR1 (sigma receptor chaperone 1)
- FBXO31 (F-box protein 31)
- MAU2 (MAU2 sister chromatid cohesion factor)
- RTCB (RNA 2',3'-cyclic phosphate and 5'-OH ligase)
- CSF1 (colony stimulating factor 1)
- PDGFB (platelet derived growth factor subunit B)
- HAUS1 (HAUS augmin like complex subunit 1)
- SLC1A5 (solute carrier family 1 member 5)
- CNOT1 (CCR4-NOT transcription complex subunit 1)
- ZDHHC24 (zDHHC palmitoyltransferase 24)
- SLC23A2 (solute carrier family 23 member 2)
- CYP11A1 (cytochrome P450 family 11 subfamily A member 1)
- RPLP1 (ribosomal protein lateral stalk subunit P1)
- DEAF1 (DEAF1 transcription factor)
- XPO6 (exportin 6)
- ALPG (alkaline phosphatase, germ cell)
- FBH1 (F-box DNA helicase 1)
- FERMT2 (FERM domain containing kindlin 2)
- SLC35E2B (solute carrier family 35 member E2B)
- SLC35A5 (solute carrier family 35 member A5)
- DCTN5 (dynactin subunit 5)
- HTATSF1 (HIV-1 Tat specific factor 1)
- SFT2D1 (SFT2 domain containing 1)
- MICALL1 (MICAL like 1)
- FAM110A (family with sequence similarity 110 member A)
- BYSL (bystin like)
